Relations of Homo sapiens CCDC86 in MSigDB transcription factor motif sets, through Pathway Commons

CCDC86 has its expression controlled by ATF3; CREB1.